# epidermis development (GO:0008544)

Organism: Caenorhabditis elegans
Source: WormEnrichr library GO Biological Process 2018
Set type: genes annotated to a Gene Ontology biological process

Genes (18):
- ceh-18 (Homeobox protein ceh-18;POU domain protein)
- egl-27 (Egg-laying defective protein 27;GATA-type domain-containing protein)
- eps-8 (SAM domain-containing protein;SH3 domain-containing protein)
- gpn-1 (GlyPicaN)
- kal-1 (WAP-type 'four-disulfide core)
- lin-26 (Transcription factor lin-26)
- mig-5 (Segment polarity protein dishevelled homolog mig-5)
- mlt-10 (Molting protein mlt-10)
- plx-1 (Sema domain-containing protein)
- ptp-3 (Tyrosine-protein phosphatase Lar-like;protein-tyrosine-phosphatase)
- pxf-1 (Rap guanine nucleotide exchange factor;Rap guanine nucleotide exchange factor 2)
- rap-1 (Ras-related protein Rap-1)
- rap-2 (small monomeric GTPase)
- sdn-1 (Syndecan;putative syndecan)
- tsp-15 (Tetraspanin-15)
- vab-10 (Calponin-homology (CH) domain-containing protein;GAR domain-containing protein;Microtubule-actin cross-linking factor 1;Nesprin-1;Spectrin beta chain)
- vab-2 (Ephrin RBD domain-containing protein)
- vab-23 (C4H2-type domain-containing protein)
